Cytotrophoblast:Endometrium
Homo sapiens, Enrichr library CellMarker Augmented 2021

Set type: marker genes of a cell type
Resource: http://biocc.hrbmu.edu.cn/CellMarker/

Genes (100):
- ACSL5 (acyl-CoA synthetase long chain family member 5)
- ANKRD22 (ankyrin repeat domain 22)
- ANO9 (anoctamin 9)
- APOL1 (apolipoprotein L1)
- APOL6 (apolipoprotein L6)
- ARHGAP27 (Rho GTPase activating protein 27)
- BTNL8 (butyrophilin like 8)
- C4BPA (complement component 4 binding protein alpha)
- CASP10 (caspase 10)
- CASP4 (caspase 4)
- CEACAM1 (CEA cell adhesion molecule 1)
- CEACAM3 (CEA cell adhesion molecule 3)
- CEACAM6 (CEA cell adhesion molecule 6)
- CFLAR (CASP8 and FADD like apoptosis regulator)
- CIDEB (cell death inducing DFFA like effector b)
- CTSS (cathepsin S)
- CYP4F12 (cytochrome P450 family 4 subfamily F member 12)
- CYP4F3 (cytochrome P450 family 4 subfamily F member 3)
- DENND2D (DENN domain containing 2D)
- DTX3L (deltex E3 ubiquitin ligase 3L)
- F11R (F11 receptor)
- F5 (coagulation factor V)
- FUT6 (fucosyltransferase 6)
- GBP4 (guanylate binding protein 4)
- GCNT3 (glucosaminyl (N-acetyl) transferase 3, mucin type)
- GPX2 (glutathione peroxidase 2)
- GSDMB (gasdermin B)
- HLA-F (major histocompatibility complex, class I, F)
- HSH2D (hematopoietic SH2 domain containing)
- IGHA1 (immunoglobulin heavy constant alpha 1)
- IGHA2 (immunoglobulin heavy constant alpha 2 (A2m marker))
- IGHG1 (immunoglobulin heavy constant gamma 1 (G1m marker))
- IGHG2 (immunoglobulin heavy constant gamma 2 (G2m marker))
- IGHM (immunoglobulin heavy constant mu)
- IGHV3-21 (immunoglobulin heavy variable 3-21)
- IGHV3-23 (immunoglobulin heavy variable 3-23)
- IGHV3-7 (immunoglobulin heavy variable 3-7)
- IGHV3-74 (immunoglobulin heavy variable 3-74)
- IGHV4-59 (immunoglobulin heavy variable 4-59)
- IGKC (immunoglobulin kappa constant)
- IGKV1-5 (immunoglobulin kappa variable 1-5)
- IGKV1D-39 (immunoglobulin kappa variable 1D-39)
- IGKV2-30 (immunoglobulin kappa variable 2-30)
- IGKV3-11 (immunoglobulin kappa variable 3-11)
- IGKV3-15 (immunoglobulin kappa variable 3-15)
- IGKV3-20 (immunoglobulin kappa variable 3-20)
- IGKV4-1 (immunoglobulin kappa variable 4-1)
- IGLC1 (immunoglobulin lambda constant 1)
- IGLC2 (immunoglobulin lambda constant 2)
- IGLC3 (immunoglobulin lambda constant 3 (Kern-Oz+ marker))
- IGLL5 (immunoglobulin lambda like polypeptide 5)
- IGLV1-44 (immunoglobulin lambda variable 1-44)
- IGLV2-14 (immunoglobulin lambda variable 2-14)
- IGLV2-8 (immunoglobulin lambda variable 2-8)
- IL1R2 (interleukin 1 receptor type 2)
- IL1RN (interleukin 1 receptor antagonist)
- IL32 (interleukin 32)
- IRF1 (interferon regulatory factor 1)
- ISG20 (interferon stimulated exonuclease gene 20)
- JAML (junction adhesion molecule like)
- KRT23 (keratin 23)
- LCN2 (lipocalin 2)
- LGALS9 (galectin 9)
- LGALS9C (galectin 9C)
- LRG1 (leucine rich alpha-2-glycoprotein 1)
- LY75 (lymphocyte antigen 75)
- LYZ (lysozyme)
- MAPK13 (mitogen-activated protein kinase 13)
- MCTP2 (multiple C2 and transmembrane domain containing 2)
- MGAM2 (maltase-glucoamylase 2 (putative))
- MOGAT2 (monoacylglycerol O-acyltransferase 2)
- MPZL2 (myelin protein zero like 2)
- MPZL3 (myelin protein zero like 3)
- NHERF4 (NHERF family PDZ scaffold protein 4)
- OAS1 (2'-5'-oligoadenylate synthetase 1)
- OLFM4 (olfactomedin 4)
- PARP9 (poly(ADP-ribose) polymerase family member 9)
- PDZK1IP1 (PDZK1 interacting protein 1)
- PI3 (peptidase inhibitor 3)
- PIGR (polymeric immunoglobulin receptor)
- PRRG4 (proline rich and Gla domain 4)
- PSD4 (pleckstrin and Sec7 domain containing 4)
- RAB11FIP1 (RAB11 family interacting protein 1)
- RASSF6 (Ras association domain family member 6)
- RBM47 (RNA binding motif protein 47)
- RIPK3 (receptor interacting serine/threonine kinase 3)
- S100P (S100 calcium binding protein P)
- SAT1 (spermidine/spermine N1-acetyltransferase 1)
- SERPINA1 (serpin family A member 1)
- SERPINB1 (serpin family B member 1)
- TAPBPL (TAP binding protein like)
- TCN1 (transcobalamin 1)
- TMEM45B (transmembrane protein 45B)
- TNFRSF14 (TNF receptor superfamily member 14)
- TNFSF10 (TNF superfamily member 10)
- TRIM31 (tripartite motif containing 31)
- TTC22 (tetratricopeptide repeat domain 22)
- UGT2A3 (UDP glucuronosyltransferase family 2 member A3)
- VNN1 (vanin 1)
- VNN2 (vanin 2)
